microRNA set: UBE2I
Species: Homo sapiens
Database: miEAA, NPInter mature

microRNAs (35):
hsa-miR-6835-3p, hsa-miR-1301-3p, hsa-miR-523-3p, hsa-miR-30e-3p, hsa-miR-658, hsa-miR-519a-3p, hsa-miR-30a-3p, hsa-miR-518f-3p, hsa-miR-587, hsa-miR-148b-3p, hsa-miR-324-3p, hsa-miR-4262, hsa-miR-522-3p, hsa-miR-30b-3p, hsa-miR-4327, hsa-miR-181b-3p, hsa-miR-30d-3p, hsa-miR-148a-3p, hsa-miR-526a-5p, hsa-miR-188-3p, hsa-miR-30c-1-3p, hsa-miR-518d-3p, hsa-miR-520c-3p, hsa-miR-543, hsa-miR-639,
hsa-miR-578, hsa-miR-6866-3p, hsa-miR-1915-3p, hsa-miR-182-3p, hsa-miR-519b-3p, hsa-miR-519c-3p, hsa-miR-624-3p, hsa-miR-622, hsa-miR-1321, hsa-miR-518e-3p
